Organism: Homo sapiens
Source: UniBind robust binding sites (part 6 of 6)
Method: ChIP-seq peaks with a well-placed motif match, within 1000 bases of a transcription start site; from most of the collection's experiments

Genes with a site, most supported first, continued:
TPRX2 PLA2G4C ZNF114 ENSG00000268186 SACK1E IZUMO1 PLEKHA4 NUCB1-AS1 FTL KCNA7 HRC CD37 TEAD2 DKKL1 PIH1D1 ALDH16A1 FLT3LG ENSG00000273189 PRRG2 NOSIP PRR12 RRAS BCL2L12 IRF3 PTOV1
PTOV1-AS1 KCNC3 AC008655.2 ENSG00000142539 KLK2 KLK6 AC011483.1 SIGLECL1 VSIG10L LIM2 FPR1 ZNF577 ZNF649-AS1 ZNF649 ZNF432 AC011468.5 ZNF841 ZNF836 ENSG00000267827 AC010320.1 AC010320.3 ZNF611 ZNF677 MIR371A MIR372
AC008753.2 MIR371B NLRP12 CACNG7 NDUFA3 OSCAR CNOT3 LENG1 ENSG00000275210 CDC42EP5 EPS8L1 DNAAF3 LOC124904795 SYT5 AC010327.5 AC010327.7 ENSG00000268729 TMEM190 AC020922.3 SSC5D ZNF524 ZNF581 PEG3 ZNF805 ZNF749
ZNF549 AC010326.3 ENSG00000270804 ZNF814 ZNF135 ZNF8-ERVK3-1 ZNF8-DT ZNF8 ERVK3-1 A1BG-AS1 ZNF497 ENSG00000252211 ENSG00000268230 ENSG00000269054 ZNF324B TRIM28 RN7SL525P CHMP2A LOC105373352 ENSG00000289608 ALLC ENSG00000229550 LOC100130731 AC093904.4 AC092687.1
FLJ33534 CIMIP5 LINC00570 AC106875.2 AC009486.1 AC009486.2 LINC00276 AC011897.1 MYCNUT MYCNOS ENSG00000226041 ENSG00000279663 LINC00954 RHOB ENSG00000290108 ENSG00000280390 ENSG00000279526 ATAD2B UBXN2A WDCP PFN4 ENSG00000276087 ENSG00000286829 EFR3B DTNB
ENSG00000217718 ENSG00000286707 RPL37P11 KHK PREB MPV17 PPM1G FNDC4 ZNF512 ENSG00000259080 SUPT7L SLC4A1AP TRMT61B LCLAT1 MEMO1 DPY30 ENSG00000288937 SPAST ENSG00000229816 YIPF4 ENSG00000235064 ENSG00000228262 RACK1P2 STRN PRKD3
PRKD3-DT QPCT ENSG00000285925 ENSG00000290100 ENSG00000232518 SRSF7 ARHGEF33 LOC375196 ENSG00000227028 LOC100419512 LINC01794 AC009413.2 EML4 EML4-AS1 ENSG00000232202 ENSG00000228481 EPAS1 RHOQ RHOQ-AS1 AC073283.2 AC139712.3 CHAC2 MIR3682 ENSG00000289065 CIMIP6
RNU6-634P CCDC85A PPIAP63 VRK2 AC068193.1 AC010733.2 FAM161A CCT4 COMMD1 RPL27P5 WDPCP ENSG00000279485 RN7SL341P LINC01800 RAB1A ENSG00000172974 SPRED2 LOC105374780 ENSG00000226819 MEIS1-AS2 ETAA1 LINC01829 PLEK ENSG00000203395 GFPT1
ENSG00000289250 AC092431.1 RPL23AP92 AC016700.3 RN7SL160P TEX261 LOC105374796 RNU6-105P ENSG00000289463 DYSF ENSG00000289327 NOTO CCT7 C2orf78 ENSG00000257800 MTHFD2 DCTN1 TLX2 AUP1 HTRA2 DOK1 M1AP LOC102724497 LOC102724482 HK2
POLE4 LOC124906195 MRPL19 GCFC2 AC005034.6 LOC101927948 ANKRD11P1 TMSB10 KCMF1 ENSG00000290085 LINC01964 ENSG00000246575 TGOLN2 ENSG00000290110 USP39 RNU1-38P ATOH8 MRPL35 RMND5A RNF103-CHMP3 ENSG00000266931 ANAPC1P2 AC092651.3 EIF2AK3-AS1 RPIA
IGKV3-7 SOWAHCP5 ENSG00000233850 ZNF514 ZNF2 ENSG00000289685 ENSG00000291176 SNRNP200 NCAPH FAM178B ENSG00000270252 ANKRD36B ACTR1B VWA3B INPP4A AC079447.1 C2orf15 LIPT1 ENSG00000273155 PDCL3 LINC01849 ENSG00000230140 IL36R LOC100631243 LINC01102
AC108058.1 SULT1C3 SEPTIN10 BUB1 LOC105373554 ACOXL ANAPC1 ENSG00000236307 ZC3H8 TTL POLR1B LOC124907871 PAX8-AS1 ENSG00000234997 ZNG1B RABL2A RPL23AP7 ENSG00000231926 ENSG00000224967 INSIG2 NIFK LINC01823 ENSG00000286481 RNA5SP102 RNU7-182P
ERCC3 AC068282.1 WDR33 POLR2D SMPD4 ENSG00000234398 VMA22 IMP4 ENSG00000230992 LYPD1 NCKAP5-AS2 MGAT5 DARS1 DARS1-AS1 MTCO2P5 AC018678.1 EPC2 AC105402.4 LYPD6B AC104777.1 AC023469.2 RIF1 AC074099.1 ENSG00000231158 PKP4-AS1
TANC1 WDSUB1 BAZ2B BAZ2B-AS1 LY75 LY75-CD302 AC092153.1 PSMD14 SLC4A10 ENSG00000231445 GRB14 SNORA70F ENSG00000224331 COBLL1 GALNT3 AC009495.3 B3GALT1 AC073050.1 STK39 CERS6 UBR3 ERICH2 ENSG00000234350 AC104088.3 ENSG00000232788
MAP3K20 SP3 CHRNA1 IFT70B IFT70A ENSG00000237298 ENSG00000231541 RPL27AP3 AC068196.1 RNA5SP113 DUSP19 FSIP2 ENSG00000226747 ZSWIM2 CALCRL PMS1 ORMDL1 HIBCH MFSD6 STAT4-AS1 STAT4 LOC100419812 SLC39A10 DNAH7 STK17B
HECW2-AS1 CCDC150 ENSG00000282836 GTF3C3 SF3B1 MOB4 SATB2 KCTD18 ENSG00000237166 NIF3L1 PPIL3 NDUFB3 HYCC2 CASP10 ENSG00000289698 ENSG00000241790 ALS2 FZD7 AC069148.1 AC079354.3 ENSG00000224463 ENSG00000289490 FAM117B ENSG00000240761 ICA1L
ABI2 LOC729532 PPIAP68 FAM237A AC007879.1 METTL21A CCNYL1 CRYGD PIKFYVE ARPC1BP1 RPE ENSG00000288732 SPAG16 ENSG00000196096 VWC2L ABCA12 LINC02862 PECR TMEM169 XRCC5 SMARCAL1 ENSG00000235042 IGFBP5 ENSG00000287498 MIR6809
GPBAR1 AAMP RNF25 STK36 LOC124906119 SLC4A3 LOC124908064 LOC105373888 AC067956.1 SERPINE2 MIR5702 COL4A3 MFF MFF-DT TM4SF20 AGFG1 MIR5703 SPHKAP LINC01807 RN7SKP283 SP140L MIR4777 AC017104.3 NUCLEOLIN NMUR1
ENSG00000275157 GIGYF2 AC064852.1 UGT1A12P ENSG00000228445 AC097713.3 LOC101927896 ENSG00000231032 DRC11 LRRFIP1 ILKAP ENSG00000283635 AC012485.2 ASB1 NDUFA10 COPS9 OTOS MIR149 CAPN10 CAPN10-DT ENSG00000276949 KIF1A SEPTIN2 DTYMK ING5
LOC124905349 ENSG00000235151 ENSG00000233806 SCRT2 ENSG00000270299 SLC52A3 AL359916.1 SNRPB SNORD110 IDH3B ENSG00000228293 AVP DDRGK1 RNU6-1019P ENSG00000288577 AP5S1 MAVS AL133396.2 TMEM230 PROKR2 TRMT6 MCM8 ENSG00000286235 MCM8-AS1 CASC20
AL096799.1 LINC01428 PLCB4 AL354824.1 JAG1 ENSG00000230990 BTBD3 AL136460.1 AL109838.1 TASP1 AIMP1P1 PET117 DZANK1 POLR3F SEC23B NAA20 LINC00656 LINC03125 NXT1 LINC01431 GZF1 NAPB AL121894.2 RNU1-23P SYNDIG1
ENSG00000279322 GINS1 NINL AL078587.1 AL078587.2 ENSG00000277112 ENSG00000290900 BCL2L1 PDRG1 XKR7 AL121583.1 LOC101929698 DNMT3B MAPRE1 BPIFB4 ENSG00000214200 XPOTP1 ENSG00000181741 AL109923.1 DYNLRB1 MAP1LC3A AL109824.1 GDF5 CEP250 ERGIC3
FER1L4 CNBD2 AAR2 TGIF2 DLGAP4-AS1 TGIF2-RAB5IF RAB5IF MANBAL SNHG11 ADIG ENSG00000289012 ARHGAP40 ENSG00000199691 TOP1 PLCG1 PLCG1-AS1 AL031667.3 ENSG00000232493 CHD6 PTPRT-AS1 LINC01728 SERINC3 ADA SEMG1 EPPIN
WFDC10A SLC12A5 SLC12A5-AS1 SLC13A3 AL031666.3 ZMYND8 ENSG00000289848 ENSG00000237423 ENSG00000287335 ENSG00000289072 AL121888.2 AL035106.1 ARFGEF2 KCNB1 PTGIS LINC01273 CEBPB-AS1 LINC01271 RIPOR3 PARD6B BCAS4 ADNP-AS1 DPM1 MOCS3 ZFP64
AL391097.3 RNU7-14P CYP24A1 RPS4XP3 BMP7 LOC112268270 RAB22A ENSG00000291067 APCDD1L-DT STX16 STX16-NPEPL1 EDN3 AL389889.2 MIR3195 TAF4 LSM14B PSMA7 HRH3 AL354836.1 ENSG00000273812 ENSG00000289634 MRGBP COL9A3 AL096828.5 NKAIN4
ARFGAP1 LIME1 ENSG00000290226 DNAJC5 C20orf204 MYT1 IL9RP5 LOC102724023 ENSG00000279579 ANKRD20A11P HSPA13 ENSG00000288555 USP25 BTG3-AS1 NCAM2 AP000477.2 AP001439.1 EIF4A1P1 LOC124900469 AP000265.1 MIS18A-AS1 MRAP MRAP-AS1 TCP10L CFAP298
CFAP298-TCP10L ENSG00000229086 IFNAR1 ENSG00000289238 SON ATP5PO KCNE1 CBR1 ENSG00000289001 DOP1B CBR3-AS1 ENSG00000279365 ENSG00000223741 AP001407.1 HMGN1 RPS26P4 B3GALT5 BACE2 MIR3197 PCSEAT MIR6814 PRDM15 ENSG00000289322 UMODL1 ABCG1
RSPH1 RSPH1-DT SLC37A1 PDE9A NDUFV3 AP001046.1 DNMT3L PFKL CFAP410 AP001062.2 ENSG00000228709 UBE2G2 POFUT2 ENSG00000223768 BX322557.1 LSS MCM3AP-AS1 LOC128092249 DIP2A ENSG00000289421 ENSG00000093100 MICAL3 MIR648 PEX26 AC016027.1
ENSG00000288683 DGCR2 UFD1-AS1 C22orf39 ENSG00000281548 GNB1L RTL10 ENSG00000289960 ARVCF TANGO2 LINC00896 ENSG00000188280 AC007731.5 CCDC74BP1 SNAP29 PI4KA P2RX6 UBE2L3 LOC107985532 MIR301B MIR130B YPEL1 AP000553.8 PPM1F ENSG00000253874
ENSG00000233720 ENSG00000236323 IGLV6-57 IGLV1-47 ENSG00000230821 IGLV3-22 IGLV2-14 ENSG00000288861 ENSG00000275772 SMARCB1 DERL3 RN7SL268P ENSG00000206090 ENSG00000235689 GGT5 GGT1 SGSM1 MIR6817 Z97353.2 ENSG00000230051 AL049536.1 AL050402.1 MN1 PITPNB TTC28-AS1
MIR3199-1 ENSG00000277460 MIR3199-2 XBP1 RHBDD3 EWSR1 NEFH AC000035.1 AC005529.1 THOC5 MTMR3 ENSG00000225971 LOC105372988 ENSG00000279699 SEC14L3 RNU6-1128P AL096701.3 SLC5A4-AS1 Z73495.1 LARGE1-AS1 LINC01399 MCM5 TRMT112P8 AL049748.1 ENSG00000229088
AL022313.2 CACNG2 ENSG00000234688 IFT27 PVALB Z82185.1 NCF4 KCTD17 ENSG00000235237 C1QTNF6 CYTH4 GCAT EIF3L RNU6-900P CSNK1E CBY1 FAM227A TOMM22 ENSG00000228274 GTPBP1 ENSG00000225720 LOC101927202 LOC124905119 SNORD43 ENSG00000229999
ENSG00000227413 EP300 L3MBTL2 RANGAP1 ZC3H7B DESI1 XRCC6 SNU13 C22orf46P Z99716.1 NAGA Z99716.2 ATP5MGL TSPO AL033543.1 RTL6 NUP50 NUP50-DT WNT7B ENSG00000241990 ENSG00000197182 MIR3619 PPARA FP325332.1 CDPF1
ENSG00000289858 TRMU AL117328.2 MAPK11 CR559946.2 PPP6R2 ADM2 MIOX ARSA ENSG00000289244 ACR LOC105373100 ENSG00000230398 ENSG00000287720 ENSG00000275981 BHLHE40 ARL8B ENSG00000291007 THUMPD3-AS1 MTMR14 ARPC4-TTLL3 EMC3 ENSG00000291224 AC022007.1 FANCD2
ENSG00000291078 VHL TATDN2 ENSG00000289763 ATP2B2-IT1 LINC00606 HRH1 TAMM41 TSEN2 KRT18P17 RPL32 SNORA7A HDAC11 HDAC11-AS1 AC087591.1 CAPN7 COL6A4P1 AC090946.1 LINC00690 AC010139.1 PLCL2 RAD23BP1 KAT2B ZNF385D ENSG00000223791
TOP2B MIR4442 SLC4A7 ENSG00000272282 RBMS3-AS3 LINC01985 STT3B ENSG00000288926 OSBPL10 ZNF860 LOC124900559 IGBP1P3 GLB1 TMPPE CRTAP STAC ENSG00000224080 ENSG00000288972 ACAA1 GORASP1 TTC21A RPSA TRAK1 VIPR1 ENSG00000232354
HIGD1A ENSG00000280571 AC092042.4 SNRK ABHD5 ENSG00000271192 ENSG00000236869 ZNF501 ZDHHC3 CDCP1 TMEM158 LIMD1 LZTFL1 AC099782.2 CCR3 CCRL2 CCR5AS TMIE NBEAL2 MRPL57P3 NME6 ENSG00000289043 COL7A1 TMEM89 SLC26A6
MIR6824 ENSG00000228350 PRKAR2A PRKAR2A-AS1 P4HTM LOC124909376 IHO1 C3orf62 GPX1 APEH AMIGO3 INKA1 UBA7 NPRL2 CYB561D2 ENSG00000272104 MANF ENSG00000288988 TEX264 LOC124906237 AC097637.3 ENSG00000280003 ENSG00000242797 NT5DC2 ENSG00000243696
MUSTN1 CACNA1D CHDH SPATA12 PDHA1P1 FLNB ENSG00000283511 ABHD6 PXK FAM107A FAM3D CFAP20DC ENSG00000243295 RNU2-10P THOC7 PSMD6-AS2 PSMD6 ADAMTS9 MAGI1-IT1 LRIG1 ENSG00000240265 MITF RNU6-281P LOC105377155 PDZRN3-AS1
MYLKP1 RPL23AP49 ROBO2 CADM2 GAPDHP50 HSPE1P19 NSUN3 DHFR2 EPHA6 LOC124909397 ARL6 CRYBG3 ENSG00000282527 CPOX RPL24 ENSG00000244119 CEP97 AC106712.1 CBLB CSP2 AC063944.3 ENSG00000239828 BBX MYH15 RETNLB
ENSG00000242242 MIR567 ENSG00000283669 CCDC80 RMP64 LINC02044 SPICE1 ENSG00000285943 ENSG00000241295 ENSG00000240002 AC092468.1 TMEM39A POGLUT1 ADPRH ENSG00000272967 PLA1A CFAP91 ENSG00000285585 ENSG00000240471 RN7SL762P ENSG00000243593 CASR WDR5B ENSG00000242531 WDR5B-DT
SLC49A4 SEC22A ENSG00000229048 SNX4 LOC105374312 ENSG00000284660 ALG1L1P CHCHD6 ENSG00000289641 ENSG00000290035 MCM2 PODXL2 ENSG00000285600 RUVBL1 RNU6-823P ENSG00000244300 GATA2 JMJD4P1 ENSG00000206417 MBD4 IFT122 COL6A6 AC097105.1 ASTE1 NEK11
NUDT16L2P ACP3 TMEM108 EPHB1 STAG1-DT IL20RB FOXL2 FOXL2NB CLSTN2 PXYLP1 RPL31P21 AC117383.1 GRK7 XRN1 AC072028.1 PCOLCE2 PAQR9 PAQR9-AS1 DIPK2A PLSCR4 PLSCR5-AS1 ENSG00000240216 TM4SF4 ENSG00000278234 SELENOT
ENSG00000271711 MED12L ENSG00000242119 LINC02066 LOC124900552 RPL21P42 DHX36 ENSG00000239443 GMPS ENSG00000242536 RSRC1 LXN SMC4 ENSG00000260572 NMD3 SLITRK3 BCHE PHC3 SLC7A14-AS1 AC104640.1 LOC124900562 FGFR3P4 PIK3CA PIK3CA-DT LOC124900560
MFN1 GNB4 RPL29P34 TTC14 TTC14-DT ENSG00000278026 LOC105374243 ATP11B ENSG00000240063 LAMP3 B3GNT5 MCF2L2 SNHG33 TVP23CP3 EIF2B5 ENSG00000272721 AC131235.3 PSMD2 CLCN2 ENSG00000288576 VPS8 EHHADH-AS1 TMEM41A TMEM41A-DT TRA2B
DGKG SNORD2 RFC4 ENSG00000289971 RTP4 SST TPRG1 ENSG00000227971 P3H2 P3H2-AS1 TMEM207 GMNC ENSG00000237653 FGF12 FGF12-AS2 MB21D2 LINC02026 GP5 PPP1R2 AC069213.1 TNK2 ENSG00000224614 SDHAP1 LINC00885 ENSG00000289219
DYNLT2B TM4SF19-AS1 ENSG00000272741 TM4SF19 ENSG00000273331 RNF168 MELTF FYTTD1 LRCH3 DRC9 RPL35A RNU6-621P ENSG00000226435 ENSG00000291192 ENSG00000248564 ZNF721 ABCA11P ENSG00000242686 ENSG00000273179 MAEA NKX1-1 TACC3 TMEM129 FGFR3 ENSG00000249047
SPICP5 AL645924.1 ENSG00000290180 TNIP2 HGFAC NSG1 ENSG00000237170 STK32B JAKMIP1-DT MRFAP1 LINC02481 MIR4798 AFAP1 ENSG00000251186 GPR78 ENSG00000250913 FAM86MP LOC100422637 HS3ST1 ENSG00000287778 C1QTNF7 C1QTNF7-AS1 CC2D2A BST1 ENSG00000283219
LAP3 MED28 MED28-DT FAM184B ENSG00000237350 LINC02473 ANAPC4 SLC34A2 SMIM20 RBPJ TBC1D19 ENSG00000287389 AC097480.1 LINC01258 FAM114A1 MIR574 WDR19 ENSG00000249207 RFC1 PDS5A MIR4802 NSUN7 APBB2 ENSG00000249745 GABRB1
SLAIN2 SLC10A4 CWH43 DUTP7 SGCB ENSG00000287534 GSX2 KDR LRRC34P2 ENSG00000288695 REST IGFBP7 AC111197.1 RNA5SP527 LOC100419046 ENSG00000162840 ENSG00000289942 ENSG00000249985 UGT2B11 ENSG00000249763 UGT2A2 PRR27 ENAM-AS1 GRSF1 MOB1B
MOB1B-AS1 COX18 ENSG00000250339 CXCL3 MTHFD2L AC093677.2 ODAPH USO1 ENSG00000270244 ENSG00000289586 LINC00989 ENSG00000234568 TMEM150C RNU6-615P AC021192.1 AC104063.1 ARHGAP24 PTPN13 RN7SL681P ABCG2 RNU6-112P GPRIN3 BMPR1B MIR3684 TRMT10A
DDIT4L PPP3CA PPP3CA-DT ENSG00000248161 NFKB1 MANBA CENPE AC004053.1 ARHGEF38 ENSG00000250522 GSTCD INTS12 AC107071.1 ENSG00000166530 PITX2 ENSG00000249519 LOC105377366 ANK2-AS1 MIR1243 FABP2 PDE5A TNIP3 AC053545.1 LOC124900775 INTU
MFSD8 ABHD18 EEF1A1P35 LOC124900883 AC098859.2 ENSG00000196951 RNF150 NOAZFP AC107220.1 MIR3139 AC106871.1 AC097372.1 SLC10A7 ENSG00000288998 TMEM184C ENSG00000251298 ENSG00000287292 RNA5SP166 IQCM LRBA-AS1 FHIP1A GATB AC107074.1 AC080078.1 AC093599.1
ENSG00000250910 GRIA2 AC093817.2 GASK1B-AS1 RAPGEF2 NPY1R SMIM31 TRIM61 GK3 DDX60 AC080188.1 GALNT7 GALNT7-DT SAP30 SAP30-DT GPM6A MARK2P4 SPATA4 ASB5 ENSG00000248480 NEIL3 RNU2-34P AC079766.1 CLDN22 ING2-DT
LINC02363 CASP3 SLED1 LINC01093 SNX25 UFSP2 CFAP96 AC108472.1 LTO1P1 AC107050.1 ZDHHC11 ENSG00000248949 AC116351.2 ENSG00000287486 CLPTM1L ENSG00000286388 LOC124901165 AC126768.3 AC026719.1 LINC02236 RNA5SP176 ENSG00000250619 SEMA5A SNHG18 ENSG00000288967
OTULINL LOC100422687 ANKH ENSG00000272057 ENSG00000250247 FBXL7 LOC646012 ENSG00000248337 H3Y1 RN7SL58P ENSG00000248693 GUSBP1 ENSG00000249206 AC113370.1 ENSG00000259786 C5orf22 DROSHA AC022447.3 RNU6-378P MTMR12 LOC124900637 TARS1 ENSG00000249572 RXFP3 ENSG00000215156
LOC124900957 ENSG00000290548 DNAJC21 SPEF2 UGT3A2 MIR580 SKP2 LMBRD2 SLC1A3 AC008957.2 NIPBL NIPBL-DT CPLANE1 CPLANE1-AS1 RNU7-75P LIFR OSMR ENSG00000249740 RICTOR ENSG00000289196 DAB2 ENSG00000289699 TTC33 FBXO4 AC008945.2
AC008875.3 ENSG00000177738 ZBTB35 NIM1K TMEM267 AC114956.3 EMB AC008808.2 ISL1 ISL1-DT ENSG00000279470 LINC02118 FST AC025175.1 MTREX DHX29 PLPP1 SLC38A9 AC008914.1 MAP3K1 SETD9 RAB3C IPO11 RNF180 PPWD1
CENPK SREK1 AC025442.1 ENSG00000248884 BDP1 ENSG00000285804 PTCD2 TNPO1 ENSG00000249085 LOC340090 HEXB NSA2 GFM2 ENSG00000271714 ENSG00000289639 GCNT4 ANKRD31 SV2C ENSG00000248127 IQGAP2 F2RL1 ENSG00000289924 WDR41 TBCA ENSG00000214890
HOMER1 TENT2 THBS4-AS1 KRT18P45 AC010623.1 AC026726.1 ATG10 AC008885.2 POLR3G MBLAC2 LDHBP3 ENSG00000289274 FAM81B GPR150 RFESD RHOBTB3 GLRX CAST RGMB-AS1 NUDT12 ENSG00000272523 ENSG00000289260 RN7SKP57 EPB41L4A EPB41L4A-DT
APC MCC TICAM2 ENSG00000249249 AC018752.1 SEMA6A-AS1 DTWD2 MIR5706 LINC02240 LOC105379158 MEGF10 MEGF10-DT SLC27A6 ADAMTS19 HINT1 P4HA2 LINC02863 TH2LCRR IL13 SOWAHA ZCCHC10 ENSG00000287054 HSPA4 AC113410.4 ENSG00000288758
ENSG00000250244 C5orf15 XTBD1 ENSG00000280420 TXNDC15 CATSPER3 SLC25A48 IL9 ENSG00000164616 TGFBI KLHL3 KDM3B REEP2 HSPA9 CTNNA1-AS1 PROB1 SPATA24 ECSCR ENSG00000279686 ENSG00000249215 CXXC5 PURA LOC124900193 CYSTM1 PFDN1
ANKHD1-DT APBB3 SLC35A4 MIR6831 HARS2 HARS1 PCDHA11 AC005609.4 AC005618.1 PCDHGB5 DIAPH1-AS1 FCHSD1 ENSG00000280047 RBM27 RBM27-POU4F3 AC011396.1 DPYSL3 SPINK1 ADRB2 SH3TC2 MIR584 SH3TC2-DT ABLIM3 ENSG00000248647 AC012613.2
GRPEL2 ENSG00000285736 RNU6-588P CD74 NDST1 SYNPO SMIM3 IRGM CCDC69 ENSG00000271494 TIMD4 CYFIP2 LSM11 RNU2-48P AC134043.2 PWWP2A CCNJL ENSG00000270612 ZBED8 GABRB2 MRPL57P6 TENM2 PANK3 TLX3 ENSG00000275038
LOC105377724 LOC124900201 UBTD2 ENSG00000289170 SNORA74B STC2 MIR8056 ENSG00000253428 CPEB4 LINC01411 HRH2 ENSG00000250909 CLTB RNF44 TSPAN17 UIMC1 ENSG00000248996 ZNF354B ZNF879 LTC4S TBC1D9B MAPK9 GFPT2 LOC102725231 ENSG00000248717
LINC01962 MIR4638 SNORD95 TRIM52 ENSG00000248275 LINC03066 AL356130.1 AL033381.3 FOXC1 WRNIP1 MIR4645 ENSG00000274855 TUBB2A FAM50B ENSG00000216307 ENSG00000237716 CDYL CDYL-AS1 FARS2 LYRM4 ENSG00000238221 RIOK1 CAGE1 ENSG00000285216 SLC35B3
TFAP2A-AS2 AL139807.1 PHACTR1 ENSG00000237786 ENSG00000285639 JARID2-AS1 ENSG00000287626 AL137003.2 RBM24 ENSG00000287559 ENSG00000288812 NUP153 ENSG00000272269 TPMT MBOAT1 ENSG00000227803 AL158198.2 CDKAL1 RNU6-150P LOC105374971 MRS2 AL160400.1 CARMIL1 SCGN ENSG00000290217
H2BC2P H2AC2P SLC17A4 ENSG00000242387 ENSG00000224447 H1-1 H4C2 H2AC4 ENSG00000291336 ENSG00000291338 H4C4 H2BC9 H3C7 BTN2A2 BTN1A1P1 HMGN4 LOC105374988 ABT1 ENSG00000271071 ZNF322 GUSBP2 H2BC12 MIR3143 H2AC12 ZNF204P
GPR89P LOC100131289 H3C11 ZSCAN9 ENSG00000289467 ENSG00000290051 ENSG00000286819 Z98745.2 LINC01623 MAS1LP1 UBD HLA-G HCG4P8 ENSG00000235290 PPP1R11 HLA-L RPP21 ENSG00000288805 DHX16 PPP1R18 TUBB FLOT1 ENSG00000272273 IER3 RN7SL353P
ENSG00000237923 MUCL3 SFTA2 ENSG00000233529 PSORS1C1 HLA-B ENSG00000271581 MICA ENSG00000288587 LINC01149 MICB MICB-DT SNORD84 LTB LY6G5C ABHD16A SAPCD1 ENSG00000235663 HSPA1B ENSG00000289829 SLC44A4 EHMT2-AS1 ATF6B AL662884.1 BTNL2
TAP2 ENSG00000250264 PSMB8-AS1 PSMB8 TAP1 LINC03219 ENSG00000289559 HLA-DMA ENSG00000248993 PFDN6 WDR46 MIR6834 TAPBP ZBTB22 ZBTB9 ENSG00000274259 ITPR3 MLN HMGA1 MIR6835 RPS10 RPS10-NUDT3 DEF6 FANCE RPL10A
CLPSL2 PNPLA1 KCTD20 PXT1 STK38 SRSF3 C6orf89 MTCH1 TBC1D22B TMEM217 TMEM217B RN7SL285P ENSG00000231150 ENSG00000237947 FOXP4 TOMM6 C6orf132 GUCA1A ENSG00000237107 RPL7L1 KLHDC3 MEA1 CUL7 MRPL2 ENSG00000219222
TJAP1 MRPS18A LINC01512 CAPN11 HSP90AB1 DRC5 ENSG00000276156 RBM22P4 SUPT3H CENPQ MMUT C6orf141 CRISP1 ENSG00000225613 ENSG00000289276 TRAM2 TRAM2-AS1 GSTA12P GSTA6P RN7SL244P SOD1P1 AL034374.1 KLHL31 BEND6 RAB23
AL135905.1 LOC128125822 ADGRB3 ENSG00000230910 LOC127898563 FAM135A-AS1 LINC00472 EIF3EP1 KHDC1 ENSG00000289286 COX7A2 RNU6-1338P LCA5 AL391840.3 ENSG00000279659 AL359715.1 RNA5SP210 TENT5A TPBG ENSG00000286875 UBE3D ME1 SNAP91 ENSG00000213204 CFAP206
SLC35A1 AKIRIN2 PNRC1 PNRC1-DT PM20D2 PM20D2-AS1 UBE2J1 LYRM2 EPHA7 ENSG00000287683 FBXL4 PNISR ASCC3 ENSG00000260000 ENSG00000218173 ENSG00000290011 PREP-AS1 AL356859.1 BEND3 SEC63 OSTM1 SNX3 ENSG00000286562 CCDC162P ZBTB24
CDK19 GTF3C6 TRAF3IP2 AL357514.1 HDAC2 CALHM6 RNU6-253P MCM9 ENSG00000220139 ENSG00000219784 ENSG00000218180 HSF2 RNF217 RNF217-AS1 RNA5SP216 ECHDC1 PTPRK ENSG00000226149 AL583803.1 ARG1 RNU4-18P ENPP1 CCN2 MIR548AJ1 ENSG00000223586
TBPL1 ENSG00000220378 AL360178.2 COX5BP2 ENSG00000277973 RPL35AP3 AL050338.1 ENSG00000234147 RPS18P10 ENSG00000229017 AL023581.1 ENSG00000276680 GRM1 FABP12P1 ENSG00000219433 RAET1E-AS1 ENSG00000216906 RAET1L SYNE1 RPL27AP6 OPRM1 AL596202.1 TMEM242 ENSG00000271040 ZDHHC14
AL117344.2 MIR3692 SNX9-AS1 CACYBPP3 EZR-AS1 FNDC1-AS1 AL357832.1 LINC02529 PNLDC1 IGF2R AL109933.5 LOC102724087 AL590302.1 ENSG00000217447 CTAGE13P SMOC2 WDR27 C6orf120 ENSG00000285733 DYNLT2 AL603783.1 ENSG00000288959 PDGFA-DT SUN1 GET4
COX19 AC091729.2 UNCX ENSG00000225981 BRAT1 ENSG00000288792 GNA12 CARD11 SDK1-AS1 AC092428.1 FBXL18 ACTB RNF216 ENSG00000235944 ENSG00000291099 RNU6-218P EIF2AK1 AC004895.1 CYTH3 INTS15 ZNF316 AC073343.2 ENSG00000277327 AC004948.1 RPA3
UMAD1 ENSG00000283549 COXFA4 AC007029.1 ETV1 MEOX2 AGR3 TWIST1 AC003986.3 AC003986.1 KLHL7 ENSG00000230658 IGF2BP3 RPS2P32 CCDC126 FAM221A AC006026.3 NFE2L3 CBX3 HNRNPA2B1 LINC02981 HOXA2 HOXA5 HOXA3 ENSG00000272801
ENSG00000273433 HOXA13 ENSG00000243766 ENSG00000276609 CCDC86P1 LINC01176 NOD1 AC005154.4 TRPC6P10 ENSG00000250424 LOC107986782 LOC105375224 ENSG00000287249 ENSG00000290084 AC006033.2 TRGV8 TRG-AS1 TRGV7 ENSG00000226212 POU6F2 ENSG00000248711 AC010132.1 PSMA2 ENSG00000256646 URGCP
URGCP-MRPS24 UBE2D4 MYL7 TMED4 AC004938.2 PURB AC004854.2 RAMP3 LINC03209 LINC03211 ENSG00000228173 ENSG00000285536 ENSG00000227233 RNF138P2 EGFR AC099681.2 LOC100420540 CCT6A PSPH SNORA15 MIR3147HG ENSG00000280225 ENSG00000227910 ENSG00000287588 ZNF680
ZNF273 RNU6-1229P CCT6P1 LINC03006 CCT6A2P ENSG00000272693 VKORC1L1 ENSG00000229886 ENSG00000290090 TPST1 ENSG00000236928 LOC100967223 MIR3914-1 MIR3914-2 RN7SKP75 AC211476.2 TRIM74 PMS2P7 STAG3L3 MLXIPL VPS37D BUD23 DNAJC30 ENSG00000225969 EIF4H
ENSG00000280388 ENSG00000230882 PHTF2 TMEM60 AC006043.1 ENSG00000222024 RNA5SP234 AC003988.1 SEMA3C SEMA3D ADAM22 STEAP1 CLDN12 ENSG00000273299 GATAD1 TMBIM7P AC000065.1 VPS50 PEG10 ENSG00000275834 RNU6-532P DLX6 SDHAF3 TMEM225B ENSG00000224448
CYP3A4 COPS6 PMS2P1 ENSG00000272752 ENSG00000290682 AC005071.1 ENSG00000184414 ENSG00000289886 POP7 AC254629.1 MUC17 RN7SKP54 AP1S1 ENSG00000232445 IFT22 ENSG00000278586 FBXL13 ARMC10 PMPCB DNAJC2 SLC26A5-AS1 ORC5 ENSG00000271482 SRPK2 EFCAB10
SYPL1 LOC105375440 LINC02577 PRKAR2B DLD LAMB1 DOCK4 FOXP2 AC073626.1 AC092590.1 ENSG00000279086 MET MIR6132 CFTR CFTR-AS2 ENSG00000234927 FAM3C CADPS2 AC073311.1 HYAL4 FSCN3 PAX4 RBM28 RNU7-27P ENSG00000228700
METTL2B RN7SL81P STRIP2 CEP41 RNU6-1010P AC008264.2 NUP205 ENSG00000271414 STMP1 ENSG00000231931 ENSG00000233951 IFT56 NDUFB2-AS1 TMEM178B DENND11 TRBV6-1 TRBV6-3 TRBV5-3 TRBV12-2 TRBV14 TRBJ2-4 TRBJ2-5 TRBJ2-6 TRBJ2-7 ENSG00000290099
ENSG00000179420 ENSG00000290761 TAS2R62P LOC154761 ENSG00000240621 NOBOX CNTNAP2 C7orf33 AC005229.4 RNY4 ZNF282 ZNF746 ZNF775 LOC728743 LINC00996 GIMAP6 ENSG00000289470 TMEM176A NOS3 LOC128092247 AGAP3 ENSG00000290095 ENSG00000239911 PAXIP1 PAXIP1-DT
HTR5A ENSG00000229365 UBE3C MIR153-2 AC007269.1 ENSG00000288985 AC129915.3 MYOM2 AC018398.1 FAM66B ENSG00000253893 ENSG00000291048 PPP1R3B MIR124-1HG SOX7 SOX7-AS1 RPL17P29 XKR6 AF131215.7 MTMR9 LINC00208 ENSG00000284610 ENSG00000290829 RNA5SP255 AC025062.3
INTS10 AC103719.1 LOC124901902 FHIP2B REEP4 AC105206.1 PPP3CC TNFRSF10D R3HCC1 LOC105379327 ENSG00000289461 AC107373.3 EBF2 AC090150.2 ENSG00000234770 ESCO2 AC025871.2 FZD3 RNA5SP260 RPS15AP24 GTF2E2 GSR PPP2CB WRN PURG
AC067838.1 UNC5D MTCYBP19 MTND5P41 MTND6P19 LINC01605 ZNF703 GOT1L1 EIF4EBP1 LETM2 FGFR1 HTRA4 AC007991.3 GOLGA7 AC009630.4 GPAT4 ENSG00000253133 SLC20A2 SMIM19 THAP1 ENSG00000286837 POMK LINC00293 RNU6-665P CEBPD
LOC105375826 RPL34P17 NPBWR1 ATP6V1H XKR4-AS1 MOS CHCHD7 ENSG00000287301 NSMAF CA8 RAB2A ENSG00000251396 CHD7 AC120042.1 AC120042.2 TTPA AC011978.2 LINC01299 ARMC1 DNAJC5B TRIM55 ENSG00000245910 ARFGEF1 ARFGEF1-DT PRDM14
AC022858.1 EYA1 MSC MSC-AS1 TRPA1 RDH10-AS1 JPH1 AC103952.1 ZFHX4 ZFHX4-AS1 LOC124902076 ENSG00000276418 AC009902.3 IMPA1 LINC02235 CA2 ENSG00000253549 WWP1 RIPK2 PARAIL NBN RNA5SP273 ENSG00000254182 MIR4661 RUNX1T1
TMEM67 AC084346.1 VIRMA VIRMA-DT ENSG00000261437 INTS8 PTDSS1 OSR2 AC016877.3 SPAG1 MIR4471 AP001330.4 AP001330.1 RPS12P15 KLF10 RIMS2 ENSG00000253477 ENSG00000285982 ENSG00000254644 ENSG00000275905 PGAM1P13 EMC2 KCNV1 ENSG00000255033 TRPS1
UTP23 SAMD12 ENSG00000281641 ENPP2 ENSG00000253258 C8orf76 NTAQ1 FAM91A1 FER1L6 TMEM65 TYW2 ZNF572 TRIB1 PVT1 RNVU1-32 AC100822.1 ENSG00000229140 ENSG00000253720 AC131568.1 ASAP1 MIR7848 ENSG00000289316 ST3GAL1 ENSG00000261220 ENSG00000289050
ENSG00000279766 PTK2 LOC124900270 MIR1302-7 AC134682.1 ENSG00000253421 LY6S LY6H MINCR ZC3H3 RN7SKP175 AC067930.8 TIGD5 PUF60 ENSG00000287222 EXOSC4 AC109322.1 MIR6847 ENSG00000290230 CYC1 HSF1 BOP1 VPS28 RECQL4 LRRC14
ENSG00000290885 ZNF251 ZNF7 COMMD5 ENSG00000231808 LOC124902108 AL161725.2 ENSG00000281769 DMRT2 AL137071.1 AL353151.2 ERMP1 UHRF2 ENSG00000232946 PRELID3BP11 PTPRD PTPRD-DT ENSG00000275130 AL353595.1 RN7SL849P LURAP1L SNAPC3 RNU6-319P CCDC171 BNC2
ADAMTSL1 PSMC3P1 RPS6 ENSG00000231909 SLC24A2 AL158077.2 IFNB1 MTAP ENSG00000264545 CDKN2B ENSG00000274055 H3P31 IFT74 PLAA TEK MOB3B ENSG00000285103 ENSG00000225347 ANKRD18B UBAP2 RN7SKP114 ENSG00000288949 RNA5SP282 DNAI1 FAM219A
ENSG00000230729 ENSG00000232983 CIMIP2B CA9 CREB3 MIR6853 SPAG8 RECK CLTA GNE RN7SKP171 DCAF10 ENSG00000223716 ENSG00000176007 ENSG00000229273 GLIDR PGM5P2 ENSG00000278077 ENSG00000288225 RNU6-599P ENSG00000286506 LINC01410 LOC124906869 FAM88B LERFS
PGM5 ENSG00000285130 LOC124902178 PTAR1 ENSG00000289163 LINC01504 RNU6-1228P H3P32 PCA3 GNA14 PSAT1 FRMD3 GKAP1 LOC124900638 ENSG00000231741 ENSG00000235819 GAS1 GAS1RR LOC105376127 LOC112268032 CTSL ENSG00000234460 SEMA4D AUH FBP1
ENSG00000229345 LOC158434 PRXL2C CCDC180 XPA NR4A3 AL358937.1 CAVIN4 ENSG00000270982 GRIN3A OR13D2P NIPSNAP3B FKTN FKTN-AS1 RAD23B ENSG00000289987 ELP1 ABITRAM CTNNAL1 ENSG00000213539 ECPAS GNG10 RNU6-1013P INIP SNX30-DT
ALAD POLE3 C9orf43 ENSG00000227482 ZNF618 COL27A1 TMEM268 TRIM32 ASTN2 LOC101928797 ENSG00000225960 TRAF1 STOM LOC102723324 TTLL11 LHX6 KRT18P67 ZBTB26 MIR601 LHX2 PSMB7 NR5A1 ENSG00000289285 GAPVD1 ENSG00000227845
PBX3 AL356309.2 LMX1B LMX1B-DT AL162426.1 MIR3911 SH2D3C AK1 DPM2 NAIF1 AL360268.1 PTGES2-DT CERCAM GLE1 DYNC2I2 SET ZDHHC12 ENSG00000223478 ENDOG KYAT1 SH3GLB2 MIGA2 AL353803.5 UBE2V1P4 AL158207.2
HMCN2 PRDM12 EXOSC2 ABL1 LOC128092248 ENSG00000291303 UCK1 TTF1 GTF3C4 DDX31 MIR6877 CELP ENSG00000290769 RALGDS ADAMTSL2 BRD3 RNU6ATAC RXRA COL5A1 OLFM1 SOHLH1 UBAC1 PMPCA ENTR1 LINC01451
LCN15 EDF1 AL807752.5 ABCA2 NPDC1 UAP1L1 MAN1B1 MAN1B1-DT LRRC26 RNF224 BX255925.1 BX255925.4 NRARP MIR7114 NSMF ENSG00000233998 MT-TF MT-RNR1 MT-CO1 MT-TW MT-TA MT-TN MT-TC MT-TY MT-ND6
MT-CYB MT-TE MT-TT MT-TP GTPBP6 ENSG00000236017 ENSG00000169093 P2RY8 ARSD ARHGAP6 TCEANC RAB9A PIGA PIR CLTRN ENSG00000285602 CA5BP1 ZRSR2 LOC100132857 CTPS2 NHS PDHA1 ENSG00000201592 ENSG00000201882 MBTPS2
PRDX4 KLHL15 RNU1-142P ENSG00000231542 DMD SYTL5 MIR1587 LINC03099 MED14 RN7SL144P JADE3 ENSG00000288759 NDUFB11 RBM10 UBA1 CDK16 ELK1 ZNF81 RBM3 AC115618.1 AC231533.1 PIM2 RNU6-722P KCND1 WDR45
ENSG00000288053 PLP2 PAGE1 DGKK TSPYL2 KANTR AL591212.1 ENSG00000275387 VCF2 MIR4536-2 RRAGB ENSG00000228158 AR OPHN1 NALF2 AWAT1 KIF4A PDZD11 GDPD2 ABCB7 ATRX COX7B BRWD3 LOC124905202 ZNF711
SATL1 CHM PABPC5 PABPC5-AS1 TSPAN6 CSTF2 TRMT2B BTK RPL36A RPL36A-HNRNPH2 GPRASP3 ENSG00000224692 TCEAL7 BEX3 FAM199X ENSG00000277673 MORC4 ENSG00000204053 PSMD10 ATG4A RTL9 TRPC5OS TUBAP6 DOCK11 LONRF3
NKRF ENSG00000289864 SEPTIN6 ENSG00000279601 MCTS1 UTP14A ENSG00000235189 ZNF280C ENSG00000241418 LOC124900495 ENSG00000232068 PABIR2 MOSPD1 RTL8B SMIM10L2B INTS6L INTS6L-AS1 FHL1 MAP7D3 HTATSF1 RBMX ENSG00000291054 GPR101 Z96074.1 AC239727.1
FMR1 FMR1-AS1 ENSG00000274086 LOC100420321 VMA21 AF274853.1 GABRE ZNF185 PNCK SRPK3 HCFC1 TMEM187 MIR3202-1 MIR3202-2 G6PD F8 F8A1 FUNDC2 RAB39B ENSG00000228986 ENSG00000270726 RPS4Y1 AC006040.1 AC011297.1 ENSG00000114374
ZNF839P1 TTTY14 KDM5D KDM5D-DT TTTY4B

Transcription factor: HNF4A (hepatocyte nuclear factor 4 alpha)
